# clcn5

Organism: Homo sapiens
Source: Harmonizome dataset GeneRIF Biological Term Annotations
Set type: biological term
Association: gene-biological term associations from literature-supported statements describing functions of genes
Measurement: association by literature curation

chloride channel, voltage-sensitive 5. This gene encodes a member of the ClC family of chloride ion channels and ion transporters. The encoded protein is primarily localized to endosomal membranes and may function to facilitate albumin uptake by the renal proximal tubule. Mutations in this gene have been found in Dent disease and renal tubular disorders complicated by nephrolithiasis. Alternatively spliced transcript variants have been found for this gene. [provided by RefSeq, Jan 2013] (NCBI Entrez Gene Database, 1184)

Genes (3):
CA3 CLCN5 OCRL
